inositol phosphate metabolic process
Candida parapsilosis CDC317, Gene Ontology annotations

The chemical reactions and pathways involving inositol phosphate, 1,2,3,4,5,6-cyclohexanehexol, with one or more phosphate groups attached.

Identifier: GO:0043647
Synonyms: inositol phosphate metabolism
Parent terms: is a organophosphate metabolic process; is a polyol metabolic process
Child terms with annotated genes: inositol phosphate catabolic process (1)
Aspect: biological process
Evidence codes: IEA electronic annotation

Genes annotated directly (1):
- AFL1 (inositol polyphosphate kinase): acts upstream of or within, IEA

Further genes annotated to more specific terms (1):
CPAR2_100420
